Organism: Danio rerio
Source: FishEnrichr library GO Biological Process GeneRIF Predicted zscore
Set type: genes predicted for the term from their co-expression with genes already linked to it

Genes (99):
jam3b, dusp6, gpc4, fgfr1a, ybx1, lum, sec31a, fbn3, rab11a, atp2a1, cxadr, vwa2, akt2, col12a1a, cdon, pard6gb, sparc, col1a1a, fgfr2, smo, prpf8, gli2a, col18a1a, chrnd, rpl5a,
wnt5b, col4a5, gli1, vangl2, cfl1l, cav1, hoxc9a, plxnb2a.1, ephb4a, amotl2a, smyhc1, myo1b, creb3l2, dtnba, isl2a, cad, rock2a, col2a1b, cav3, lamb1a, smyd1b, epha4a, jupa, myh9a, tp63,
col11a2, scrib, myh10, hmcn2, ism1, wls, ngs, col12a1b, frem3, ajuba, sox9a, met, cemip2, plod1a, meis1b, cdh2, krt8, notch3, dld, ewsr1a, boc, frem1b, hspg2, tnnt2c, lama1,
sdc2, tp53bp2a, and1, col1a1b, yap1, fzd2, crabp2a, ackr3b, tnnt3a, sp9, fras1, thbs4b, col4a6, csnk1da, inppl1a, myo18aa, gli2b, cd2ap, net1, igf2bp1, ephb4b, vclb, egfl6, dag1

Gene list: hypochord development (GO:0055016)
